Autosomal recessive polycystic kidney disease
Homo sapiens, Enrichr library Rare Diseases AutoRIF ARCHS4 Predictions

Set type: genes associated with a disease
Resource: https://amp.pharm.mssm.edu/geneshot/

Genes (200):
ABL1, ACADVL, ACIN1, ACTN1, ACTN4, ADAM9, ADCY6, AKT1, AKT1S1, ALDH4A1, ANKRD52, ANO6, AP3D1, APH1A, APLP2, ARFGAP1, ARHGAP35, ARHGEF10L, ARHGEF11, ARHGEF17, ATN1, ATRN, BAG6, BCAR1, BLTP2,
CALR, CAPN2, CAPNS1, CD151, CD81, CDC42BPB, CDC42EP1, CENPB, CEP170B, CERS2, CHMP4B, CHPF, CHPF2, CLPTM1, CNOT12, COL18A1, COPG1, CTNNA1, CTNND1, CTSD, CUEDC1, CYFIP1, DAG1, DVL3, EIF4G1,
EPAS1, EPHX1, EPS8L2, ERF, ERGIC1, EVC, EXT1, FAM120A, FAM20C, FGFRL1, FKBP10, FLII, FLNB, GAA, GAK, GANAB, GBF1, GIPC1, GNA11, GNG12, GNS, GPR107, GRINA, H6PD, HDLBP,
HMGXB3, IL13RA1, INF2, INPPL1, INTS1, ITGB1, ITGB5, KDELR1, KDELR2, KIF1C, KIFC3, KIRREL1, LAMB1, LAMB2, LAMC1, LAMP1, LASP1, LGALS3BP, LMNA, LRP1, LRP5, LRRC59, MAN1B1, MAPKAPK2, MGAT1,
MGAT4B, MINK1, MLEC, MMP14, MOGS, MYH9, MYO1C, MYO1D, MYO1E, MYOF, NAGLU, NCOR2, NDST1, NECTIN2, NFE2L1, NHERF2, NHSL3, NIBAN2, NID1, NOMO1, NOMO2, NOP9, NPLOC4, NUCB1, P4HB,
PACSIN2, PARVA, PC, PCYT2, PDXK, PHRF1, PLCB3, PLEKHM2, PLOD1, PLXNA1, PLXNB2, PLXND1, POFUT2, POR, PPARD, PTK7, PTPN23, PTPRK, PTTG1IP, PVR, PXDC1, RAB11FIP5, RAD23B, RHOC, RRBP1,
RUSF1, SCAF1, SDC4, SDF4, SEC16A, SEC61A1, SELENON, SERINC2, SH3BP4, SH3PXD2A, SHB, SLC12A4, SLC38A10, SLC39A13, SLC39A14, SLC39A7, SLC4A2, SMG5, SNX33, SNX9, SORBS3, SPSB1, SQSTM1, STEAP3, SUPT6H,
SURF4, TAOK2, TBC1D9B, TEAD1, TGOLN2, TIMP2, TJP2, TM9SF4, TMBIM1, TMEM127, TMEM184B, TMEM214, TMEM63B, TNS2, TNS3, TPCN1, TPD52L2, TPM4, TRIO, TSPAN4, TTYH3, UPF1, ZC3H7B, ZDHHC5, ZSWIM8
